# spermatogenic failure 92

Organism: Xenopus tropicalis
Source: Alliance of Genome Resources disease annotations
Evidence codes: IEA electronic annotation

A spermatogenic failure characterized by asthenozoospermia that has material basis in homozygous mutation in the LRRC23 gene on chromosome 12p13.31.

Associated genes (1):
- lrrc23 (leucine rich repeat containing 23): implicated via orthology, IEA based on LRRC23 (Hsa)

Identifier: DOID:0070591
Synonyms: SPGF92
Parent terms: is a autosomal recessive disease; is a spermatogenic failure
